OTX2 (orthodenticle homeobox 2) (part 5 of 8)
Homo sapiens, GTRD 20.06

Method: at least one ChIP-seq meta-cluster of the factor in the promoter, -1000 to +100 bp from the transcription start site

Bound genes, continued:
MIR124-2HG, SYCP1, RNF217, EP400P1, ODR4, AC104662.2, ENSG00000275630, CCDC192, AC084782.1, RNU6-1288P, CORO7, LOC107984827, GADD45G, GALNT12, NEU3, RAB11A, AL353052.1, PDS5A, ENSG00000271612, WNK3, ENSG00000242073, ETV3L, NUDT2, CPM, ENSG00000279140,
ENSG00000244313, GOLGA7, YPEL2, NPDC1, AL035701.1, ZFP42, LOC107985126, LRATD1, SPMAP2L, RNU6-535P, SCUBE3, XTBD1, MED22, SEC11A, GLOD4, DKK1, KRIT1, ADGRB2, RPL30, ENSG00000238045, ENSG00000245322, ENSG00000250938, KCNC4, TBCA, SPMIP10,
ENSG00000279886, LARS1, PIK3C2A, NEK2, AL355075.4, ENSG00000224012, ZIC2, ENSG00000261717, SSBP4, TRIM45, ZNF687-AS1, GSE1, RNU7-156P, MRGBP, SYS1, CENPU, EOGT, RPL9P27, EDEM2, CDC42BPB, ENSG00000259556, AC134349.1, TPRG1, RGS10, ATP5IF1,
TBX20, RDUR, GPX1, CDCA3, NUDT17, SRF, AL352977.2, FRMD8, TTN, GAS1RR, H4C3, JMY, ZNF789, LAMA4, RNF10, ENSG00000228817, LINC00685, ENSG00000233482, ARRB2, CDH19, INCENP, RN7SKP66, APLF, ATG4A, BIN2,
SGSM3, ADAMTS9-AS1, MYOZ3, BLOC1S5, ZNF597, ATP5MJ, ASXL1, ISLR2, HNRNPH1, MIR7978, RECQL4, AC021016.3, ZFPM1, ADAMTS18, RN7SL318P, ANKS1A, AC093523.1, ZFYVE21, DLG1-AS1, INTS2, MMRN1, ZDHHC17, DNALI1, ENSG00000245112, ENSG00000228695,
MADD, AC092634.4, FMC1-LUC7L2, ZKSCAN2-DT, EPHA5, RPL17P15, LINC01902, BACE2, IBA57, AC008737.3, EDA, AP3M1, CNPY4, RNA5SP55, LAMTOR2, RYR3, ENSG00000272298, ARL6IP5, AL157813.1, SYNE1-AS1, ENSG00000228196, AL354892.1, SNORD16, AL357093.1, ST7-AS2,
FBXW9, C2orf80, FANCM, ENSG00000272663, ZNF350, PKN2, PSTK, ENSG00000254678, PLEKHM3, WNT9B, PACRG, AL590483.2, TMEM117, LINC01234, SEPTIN10, BHLHE22-AS1, CDC42EP2, CCNB2, OAT, MLF1, ITGAV, ENSG00000145979, PDZPH1P, PRPH2, RBP3,
ZNF561, BRINP3, PSTPIP2, AC068473.5, SDHAP4, MMP1, ENSG00000218125, PRKAG2, ENSG00000258230, AADAT, ENSG00000274606, EIF4ENIF1, BLOC1S3, HNRNPA3, LINC02268, AC005899.7, LINC02739, RAB5B, HEMK2, REG4, AC009139.2, URB1, RPS5, CDC37L1-DT, DAOA,
BRK1, TDRD3, VWA5B1, EPB41, ZNF878, SNRNP27, MRPL19, AC009558.2, TRAPPC8, SLC25A26, FLJ38576, KASH5, RN7SL698P, EIF5B, RN7SL452P, KLF11, ABCA7, RB1, ATP13A5, ENSG00000225370, CCM2L, RPL12P39, RBM15B, SLC22A31, DHRS12,
MRPL17, ENSG00000239828, TMPRSS11E, PAX8-AS1, BTBD19, PPIA, KDM3A, TENT2, EDARADD, ENSG00000272752, KLHL3, ENSG00000260057, CDC14A, OR6M3P, ENTR1, ENSG00000226965, NSUN6, NEPRO-AS1, SLC39A14, TRBJ1-6, THTPA, ENSG00000279524, EHMT1, SRPK1, ENSG00000271918,
BNIPL, TTC39C, ENSG00000260778, MIER1, ENSG00000269303, PUS3, SPECC1, RPL7AP22, ENSG00000249423, TBCB, PIGK, ADNP2, AL117378.2, NUDT16L1, MALRD1, CBX7, THBS1, AC125613.1, ZSCAN20, CRYBG3, ENSG00000260265, EPDR1, RIMOC1, TTC28-AS1, AL139384.2,
CHMP2A, MYCBP2-AS1, AC009118.2, DENR, TAF10, LRIT1, FBLN1, ABITRAM, AC126773.3, PLOD1, RRBP1, HCG15, ENSG00000267518, CIMIP6, DMTF1, AL353811.1, ENSG00000214900, YTHDF3, FBXL14, SLC41A3, ENSG00000266527, ZNF25, C1S, NR2F1-AS1, ALOXE3,
RBBP9, SLC25A53, LOC100967223, SYF2, RNU2-17P, WSCD2, MYT1, PELP1, CNEP1R1, SYN1, HTR3E, CFLAR, NIPAL3, FASTKD4, MGAT2, DCP1A, ZNF26, CAPZA1, APOL3, PROSER2, ENSG00000247993, BX470209.1, RNU6-690P, NDC1, ENSG00000230201,
PLCE1-AS2, DDAH2, AC008601.1, ENSG00000278918, NDUFC2-KCTD14, THRA, B3GAT3, ENSG00000256969, PHLPP1, RPS23, ZMYND11, AC018358.1, ENSG00000254080, TMEM179B, LINC00662, ENSG00000254275, AL162734.1, ACTG1, PLEKHM1P1, ENSG00000283366, TMEM92-AS1, ENSG00000259720, PHIP, DPF2, INSYN2B,
LINC00616, COPG2, MBD3, ANG, ENSG00000124593, SPIDR, ENSG00000263326, HIPK1, ANKS3, HSPE1, AC012615.1, FKBP1B, LRRC8C, PUS10, ENSG00000267348, SMIM14-DT, PPP3CB-AS1, ENSG00000230555, PABIR1, GABPA, HMGN3, ENSG00000278999, SUGT1, PPIL4, MIR3199-2,
ENSG00000181135, C6orf141, SNORD61, RB1-DT, SLCO2B1, ENSG00000275673, ENSG00000187536, PTMA, UGDH-AS1, TXNRD3, RPL23AP18, AC104985.2, AC106028.2, ENSG00000279089, INO80B, AP5S1, C5, MEIG1, TFEB, GGCX, PPAT, ENSG00000213297, CLU, DIO3, ENSG00000234644,
GNA14-AS1, NIF3L1, ENSG00000267220, LINC01144, ENSG00000257379, PSIP1, F2RL1, ETNK1-DT, RNU7-196P, EPS15, MRPS35, ENSG00000272162, CNBP, ENSG00000256664, PRH1, AL359237.1, HMG20B, LOC105370769, MIR567, AC017053.1, SPATA20, CTDSP2, ENSG00000231154, ENSG00000282996, EPHA1,
H4C5, PRPF38A, ENSG00000275634, SLC25A32, CDC16, ENSG00000228007, ENSG00000230310, AC092745.1, UBAC2, MIR548H2, ENSG00000232830, NTAQ1, USP28, ZFHX4, RNF26, AP1G2, LRRC8C-DT, NNT, LINC02725, PRDM12, PIN4, ABCB8, SMIM22, RAVER1, TCEA3,
PRRC2C, GOLGA2P5, ACADM, PRPS1, RN7SL804P, SNX7, LYRM7, ENSG00000267581, AC011333.1, ZC3H18, GABRA6, KSR1, SESN1, ENO1-AS1, VSIG10, ZDHHC20P3, POLR3F, CYGB, CAPZB, LOC101927572, ENSG00000237922, ENSG00000268790, MBD5, AC131254.2, SDHAP2,
MMD, ENSG00000254262, TMEM60, AGBL4, ENSG00000257125, TRMT112, ENSG00000272710, PPP1R14B-AS1, IRS4, HOXD3, GSC2, AC011891.2, PSMD11, SLC25A10, ZNF91, GLRX5, PRSS16, MSH5, CHST12, RPS20P28, ENSG00000236107, WIPI2, KDM2B, ZFAND2B, ITPR1,
EPM2A-DT, WASL-DT, ENSG00000260342, UBXN2A, FUNDC2, EFNA4, ARMC7, MIB1, PTDSS1, CHRNA1, AL162412.1, OSBPL5, PIP4P2, ZNF681, ENSG00000227543, TEAD1, AL121890.4, DNMT3A, RPL5, ENSG00000236352, TWF1, ENSG00000258863, TNIP3, AL355526.1, CHRM2,
MED30, CDC27, ME3, TRBVB, ENSG00000257800, EIF3J-DT, CACNB4, FDXR, HIRIP3, ENSG00000279739, RPL3, RAB4B, AC064807.3, MAP3K1, PLEKHO1, CCK, ZNRD2, LOC105369167, LMO2, RASIP1, SRD5A3-AS1, ASB1, TCF7, DNAJC19, MTCO3P44,
IL20RA, MC5R, ENSG00000255121, ZNF75D, ENSG00000264881, MYOCD-AS1, ENSG00000246560, CNTNAP5-DT, ADGRL1-AS1, LINC02429, ENSG00000235497, ANKUB1, PRR3, LINC02159, ORAI2, NEK8, NHEJ1, MRLN, MLX, ZNF799, LINC01479, PUM1, RNU5D-1, FEZ2, AC099811.5,
LOC124902803, HAND2, HTR2A-AS1, SKA3, TAC3, MIS12, ENSG00000258611, ATN1, BTD, XPO6, BUB1B, ENSG00000259652, SPMIP4, RNU6-397P, JAG1, C2orf69, PPM1B, GUCY1B2, RPS15AP6, ADGRB3, EIF1B, RDH5, SUCLA2, INHBA, SYTL3,
MICOS10, ABHD14B, MEX3A, TMEM30A-DT, TRPV2, AC004895.1, FRS2, VSTM2A, ID1, PCBD2, HNRNPA3P7, ACTA2, ENSG00000271002, AC092468.1, DENND2A, TRAPPC1, ENSG00000260403, PSMD6-AS2, ENSG00000224093, PIM1, AC105345.1, MRPS10, ENSG00000228015, NRAV, IFT172,
CMC2, DDIT4L-AS1, SH3RF2, NCAM1-AS2, ALG1, PXDN, MOAP1, CRAMP1, NCSTN, SMC1A, PNN, ENSG00000228201, ENSG00000178734, TRPM3, NAP1L1, MIR575, PHACTR4, ZNF649-AS1, ZZEF1, RPS17P6, PSD3, ZNF335, NCBP2AS2, CLPSL2, KHSRP,
LTAP1, ENSG00000261281, MISFA, RNU6-668P, CCBE1, RYR3-DT, ACTMAP, CKMT2, NBAS, AC097065.2, HEXIM2-AS2, TTI1, LINC01919, TECPR2, LINC02461, MACROD2, LIG3, CCL4, NOCT, REC8, ENSG00000255725, MYH14, C5orf34, LINC02205, PTPRB,
LOC124903883, TMED4, SYT16, CPLX4, LINC00466, SDK1, ENSG00000221514, PBK, SEPTIN2, NAGK, VAMP7, B4GALNT2P1, ENSG00000224614, CAP1P2, IPO9, PRDM10-DT, MT-TF, TSPAN4, AC124944.1, AP001160.4, PANK3, LTO1, GLCCI1, RPL39P28, SLC60A2,
PASK, LEAP2, SNHG4, MTCH2, BICRA-AS2, AC010401.2, PAX2, ENSG00000234099, CCDC42, HKDC1, AC104985.1, CCNYL2, PHAX, SAMD7, SLC25A39, RAD54B, TBC1D22A, CDC42SE2, STK4-DT, RASSF4, SLC26A2, ANKEF1, ENSG00000235214, ENSG00000227110, RNU6-122P,
ST6GAL1, PNPT1, RPL7AP47, PPFIA3, ENSG00000261575, MIR4799, MEIOSIN, AL441943.2, EP400, TSR1, AL049874.3, HAO2, MRPS18C, ZNF726, POLR3E, C6orf89, SERBP1, MIR425, ATP6AP1-DT, KAT14, AC105105.3, RFXAP, MIR22HG, USP9X, AKT1S1,
ATE1, EXPH5, H2BC27P, AVPI1, BKGD, AFG2B, EGR3, HESX1, EGOT, LMO1, RASGEF1B, ZFYVE1, PPOX, AL353708.1, TRERF1, ENSG00000230710, LOXL2-AS1, RUNX1T1, ENSG00000279656, MICA, ENSG00000137843, AL157373.2, ARNT, DYNLRB1, JMJD6,
RPS6KA5, KDELR2, FAM120C, NXN, ENSG00000236375, AC097634.2, NUP43, RHBDD1, RAB3B, RAB39B, ENSG00000282836, PTK7, AP003086.2, LINC01923, COG5, AHNAK, PRR5L, RFX3, RPS26, CDKL4, LOC124902694, MAP3K4, ENSG00000274716, RAB1A, CIC,
MIS18A, DIPK1A, ENSG00000245552, FNDC4, TMEM47, ENSG00000244036, TMEM105, LOC100533708, ENSG00000233975, MIR659, PPP1R14B, PRDX3, HMGB1P50, SHISA5, LINC02936, ENSG00000228380, ENSG00000206828, MTA2, DUSP19, FBXO5, ENSG00000272911, NPEPPS, PRSS12, NUP37, ENSG00000233578,
ADAT3, RPS18P3, PRPF38AP2, KLHL20, PM20D1, TLR3, AMER2, MRPL44, UQCRFS1-DT, LINC00158, STN1, TRIM62, PDHA1P1, ENSG00000276067, AL359397.1, NTRK1, CRTC2, CCDC137, AC007823.1, AC010761.2, ENSG00000226968, MIR532, PPP4R3B-DT, AGPS-DT, RNA5SP490,
NOPCHAP1, PCP2, MIR3178, ISY1-RAB43, MRPL12, AL031275.1, BCKDHB, CFAP47, IL1R1, PALLD, ENSG00000229487, RNU6-9, PARP16, AP003396.3, MFF, TXN2, PRDM15, EEF1B2, PTGER2, MRPL10, TCN2, FAM32A, RERG-AS1, FOXN3-AS1, FTLP10,
LOC101927702, TMEM170B, AP4M1, KCNB2, ENSG00000237557, TBK1, INTS10, TMEM38A, TASOR2, PGGT1B, SNHG5, KLHL2, SEC23IP, FILIP1L, ZNRF3, PPP2R3A, ENSG00000212127, APPL1, LINC00907, RN7SKP43, RNU6-347P, AC022916.1, ENSG00000237670, UNCX, AC116003.3,
ENSG00000237363, ARFIP1, ZNF382, MNMIP1, AC012593.1, IFI27, NUP160, RARA-AS1, PFKFB3, ENSG00000242242, ZNF92, LINC00486, ENSG00000267140, SEMA5A, RNU6-1177P, NDUFB8, LOC124900175, ENSG00000240960, ARHGAP26, ENSG00000275071, B3GNT2, CCNA2, DERA, ZNF670, OPN3,
ATP2B1-AS1, ZFP36L2, VMA12, PIP4P1, TAC4, S100A10, PEX2, AL645608.8, RPLP0, THEM6, RNU6-838P, AC239800.2, SLC27A6, MIR3170, UBE2G1, ENSG00000216663, TMEM131L, AP5M1, MAGEL2, ENSG00000258465, RNA5SP155, FNBP1L, ENSG00000264860, FHIP2B, MFSD1,
MT-TT, SDC2, ZNF232-AS1, KANTR, MIR132, GLRA2, TRAJ39, CCNQ, AC008655.2, HSPB9, ENSG00000226212, RN7SKP156, ING2-DT, ENSG00000260031, BRF1, CCL2, DDIAS, PDE6G, CLCN6, MUC1, VOPP1, TMEM101, ENSG00000223873, FAM240B, BUD23,
FAM43A, LOC101927143, KTI12, COQ7-DT, L3MBTL3, CHST7, PPP2CA, AC004233.1, MDH1B, ZCWPW1, AC116036.2, ABHD17C, RPL18A, CFAP97, RBM15, NDUFC2, TRIM26, RNU6-892P, CHID1, AL596094.1, NSMCE1, AL096869.3, TRAPPC2B, ZMYM4, ZDHHC11B,
MAP3K9, LNP1, RFX2-AS1, NR3C1, AC005332.4, FHL1P1, SOX7, POP5, AC100830.3, TAX1BP1, AGFG2, METTL2A, ENSG00000273596, TSSK4, PLK5, ENSG00000272525, CRNKL1, UQCC3, AC073050.1, CCM2, ENSG00000176912, FAM138B, NRG1, NYAP1, C19orf73,
AL691403.2, RPL36AP37, CYB5R1, SDHAF4, ENSG00000251521, DMC1, VAPA, NQO1-AS1, ITPR1-DT, GABBR1, FOXJ3, ENSG00000272384, ENSG00000256276, DZIP1, EGR1, ENSG00000275981, FAM114A2, WTIP, ARID5B, RNVU1-28, TCF7L1, MIR2053, ALAD, TFPI, NADK2-AS1,
ABCB9, AC074050.2, ACOT7, RAB30, PJA2, LINC01960, PARD6G-AS1, CNOT9, SNRPF, ENSG00000264340, MPHOSPH9, MYRFL, HINT3, SMAD9, PORCN-DT, AC012409.1, MANEA-DT, ENSG00000237054, PRKCQ, DCAF1, ZNF268, TMEM175, ZNF432, SNRPB, ENSG00000251171,
ETS2, ZNF778, FCHSD2, DNAH10, UBAP1L, ENSG00000237879, MYCBP2, TIAM1-AS1, SPATA1, SLC35G1, LRRC34P2, TMEM115, LINC00933, CYP1B1, WDR83OS, ENSG00000278862, ZNF506, BTBD3, ADGRA3, FXN, MAP6D1, DACT1, ATP8A1, ENSG00000270890, ENSG00000269516,
LOC105371824, UBQLN2, AC022098.2, GSKIP, TYW3, RFK, DDI2, WDR47, ZNF501, CCDC50, BTBD9, LXN, ECSIT, KIFC3, MTCH2P3, QRSL1, EIF4A1, CCNYL1, PAXIP1-DT, RNU2-49P, AL138767.1, LOC119746555, CD59, MMP15, U91328.2,
DUSP26, TIMM17B, TOP6BL, CYP20A1, MRGPRX4, FEN1, NEU1, WASL, RNU6-952P, ENSG00000279319, AL589935.1, RPL35, TUBE1, CUEDC2, RHOBTB3, BTBD8, CEP192P1, ENSG00000251450, RN7SKP110, IFNK, RNU6-376P, LOC107986178, POFUT4, MIR124-2, ZNF544,
RRP7BP, LGI1, UBE2Q2P1, MXRA7, RNA5SP107, ASAH1, HAO2-IT1, EBP, MEI1, WDR26, TIMMDC1, SETBP1, SLC66A2, DNM1, BBS10, FGF5, RAB20, ZNF441, ASPM, RELN, TAF1, IGKV3-7, ENOX1, RNU6-752P, AC002456.1,
BLZF1, STARD10, MAPK8IP1, ENSG00000223436, SLC52A2, FEM1B, LINC02980, PRR20G, ECH1, C12orf42-AS1, GMFG, AC076968.1, AF131216.4, VDAC2, NRDC, HSPE1-MOB4, SGK1, VAMP1, LOC105377543, ABCF1, FAM8A1, LOC100506474, SGMS2, GRB2, BRD8,
CENPQ, CLDN11, TRIM69, C12orf60, AFG3L2, IFIT2, AC092720.1, ZRANB1, FZD5, AC005225.2, RNU4-63P, HEXIM1, FBRSL1, SCAMP3, CFAP58-DT, ENSG00000203761, RIPK2, CIB4, ARSB, FOXM1, LOC105375992, ZNF236, ZBTB7C, AIM2, TNRC6B,
TACC2, ENSG00000250222, USO1, UPK2, VKORC1, ASB16-AS1, RNU6-1045P, AC117394.2, SMCO3, AC130456.5, RBM10, ENSG00000234062, AL137798.1, EFNB1, ZNF687, IMP3, COL16A1, HMG20A, TRAJ23, RLBP1, ZNF562, ZNF433-AS1, PAM, AC034195.1, CELF6,
PIK3CA, ENSG00000237490, ENSG00000283245, ERCC3, ENSG00000273291, CSGALNACT2, P4HA1, DAXX, GBGT1, LOC391711, RNU4ATAC14P, AC005009.1, CISD2, MIR2113HG, AC021549.1, RPL6P30, ENSG00000254692, AC024619.2, WARS2-AS1, ERCC5, LINC00658, HOXD11, ANO3, TBC1D5, TMEM192,
MTREX, PUF60, PDPK1, PIGG, ARHGEF1, GPC4, TAB1, DENND6A-DT, AC025262.1, FAM117B, AC106028.5, ENSG00000230216, SSTR5, ENSG00000224685, COP1, ENSG00000253676, FRMD3, NKX2-6, ZNF135, IFFO1, MOCS1, ENSG00000242246, HPS4, TIPE1, NPAS3,
MARCHF10-AS1, KIAA2012, ENSG00000253266, KAZN, ZHX2, ENSG00000272677, ENSG00000257155, POLM, DNAAF2, ENSG00000180071, GLS, AL109936.2, SNORD14C, AC018653.1, JAM3, SBF2-AS1, SNORD12, AC009134.1, NAB1, TMEM43, CLDN2, ENSG00000260352, RNU6-87P, MMRN2, LRPPRC,
PFN4, POLR1G, PTGES3P5, SAP18P1, AC011445.2, ENSG00000279673, CD163L1, CACTIN, ENSG00000233118, WBP1, CSE1L, METTL5, DUSP5, MAPRE3-AS1, FGFR1, FBXL8, PYCR2, MTND3P5, TMEM200C, PARD6A, ENSG00000214439, IRF9, SLC26A7, MSANTD2, LOC105376892,
FSTL5-AS1, CHMP5, RMP24, SLC25A4, EPB41L5, YBX3, SLC9D1, C21orf58, FOXD3-AS1, RPS6KL1, SPTLC2, BAD, LTV1, CABYR, EVI5L, AC118553.1, C3orf80, ZNF180, DHPS, CABLES2, MIR7974, RARS2, ENSG00000272146, RIPK1, NAT9,
TRMU, MIRLET7A1, ENSG00000228045, ENSG00000259843, RANBP2, LOC105370921, SRSF5, AC089999.1, HEMK1, SLC22A23, C14orf132, NR2F6, PDXP-DT, LMF1, CEP70, LINC02328, SDHC, GREM1, VRTN, FTCDNL1, XAF1, SEC61B, ENSG00000248645, SELENOF, BORCS5,
H2AZ2, C6orf163, PRKG1, CLK4, ENSG00000243501, MIR4300HG, CCSAP, PCBP1-AS1, DCDC2B, ZNF18, SSU72, NAA15, CHRM3-AS2, ZNF793-AS1, RPL21, PIGP, CYB5B, OTULIN-DT, COL8A1, RGR, WDR1, LCA5, RN7SKP194, ST8SIA3, ENSG00000231764,
PPP1R12C, CRIM1-DT, STMP1, ENSG00000281501, TIA1, LINC02639, HEATR5A-DT, FAM86JP, ENSG00000255347, ENSG00000278969, ENSG00000274855, VAC14, LINC01993, SDHA, MEX3B, ALK, ENSG00000228791, MTHFD2L, ANAPC16, ROCK1P1, NMNAT1, C11orf98, NEO1, CD44, ENSG00000233073,
ENSG00000251550, CUEDC1, MIR3974, GOT1L1, IL17B, SNRNP40, KANK1, CXCL14, CHDH, ENSG00000228323, LRRC37A3, ENSG00000278830, AC093904.4, RNU6-412P, TMEM245, ALG6, VCPIP1, AC133865.1, N4BP3, PCGF3, HIST2H2AA3, PLEKHG5, LINC00839, RNU6-711P, ZIM2,
CBLN2, LINC02395, ENSG00000236869, ENSG00000238150, SFRP1, AL031665.2, DIAPH2-AS1, REV1, SHARPIN, AL022724.2, LINC01739, MT-TH, AL049775.3, SELENOT, MIR4670, ZSCAN18, DNAJB2, AK6, KCNIP3, FGF9, ARHGAP19, AL021153.1, XRCC4, EFNA3, ENSG00000249755,
GCOM1, ENSG00000259603, DYNC2I1, AC009126.1, RNF167, ITGA2B, STRADA, ENSG00000255552, AC020559.1, SCARNA3, PACC1, RBPMS-AS1, WNT5A-AS1, ZNF225, LRRC7, HOXA6, STK40, AC008572.1, NOC2L, ENSG00000223669, ENSG00000279742, ENSG00000253582, ENSG00000249494, ENSG00000255432, ST7-AS1,
CFL1, ATXN7L3, PDCD2, SLC25A6, KRT8, ENSG00000260657, SLC27A1, NRAD1, NELFB, KERA, TSPAN14, CLCN5, SLC36A3, ADGRV1, MAP3K13, XXYLT1, KLHDC10, POLR2E, LINC02688, GOLIM4, LUC7L2, ACAN, VGF, ZMYND10, ALG14,
HERC1, OXA1L, PHACTR2, MSRB3, ACTR2, PAFAH2, ATAD3A, LINC01664, LRRC41, NDUFB10, DPM3, FAM47E, LOC100507250, ARL14EPL, FIRRM, LUCAT1, MYCNOS, DRC12, LOC101929470, ENSG00000270352, GNAI3, AC102941.1, ENSG00000217686, AC005342.2, ENSG00000224086,
ENSG00000204055, AC006238.1, AC110285.6, TCF3, UBE2N, STAG2, ENSG00000249846, MIR4733HG, HS2ST1, ENSG00000259943, RPS18, POLDIP2, AUNIP, PEPD, ENSG00000258048, SNHG19, LOC105372143, ENSG00000271040, ZNF546, FLRT1, LEMD1, SPDYA, EIF3M, ZNF805, STIMATE,
AC090987.1, CHAC2, PPP2R2B, H2AC17, CLEC18B, HSF2, AC016027.1, RINL, CTBP2, ELMOD2, TMEM232, AC011495.2, ARK2C, MRPS17, ENSG00000274242, TMEM72-AS1, ARHGAP32, UBE3A, SFI1, TEKT2, FALEC, ITPRIP, DIO3OS, SEMA3F-AS1, TSSK6,
TRIP11, TNFSF9, HECTD4, MRPL20, FSBP, KLHL14, MIR326, AC007405.2, SPEG, PHC2, NUDT19P5, CLIP4, CORO2B, CDK1, MGAT5B, VARS2, PIAS4, OSBPL8, HNRNPUL2-BSCL2, ENSG00000196295, ZSCAN12, MRPL54, AGRN, RNU6-494P, ENSG00000279722,
ADCY9, TMEM230, HLA-DMB, COMMD5, KLHL18, NALCN-AS1, AL592430.1, AL138963.1, MRPL11, STX16, SLC25A36, MIA3, SAXO3, HINFP, HDDC3, AC128709.1, AC068722.2, CCDC88C, STAG3L3, AAMP, AL034428.1, LINC01944, BRSK1, COX6B2, MIR7852,
RRAGC, ENSG00000250257, RPS6P17, LEPROT, GJC1, AP002856.2, CLN8, AKIP1, AC133550.3, CNTLN, AL589990.1, SP2, LINC02682, BIVM, TSSK3, AC011396.1, AC098934.4, MGST2, TBX3, RPL23AP79, DCK, TMX1, AC004825.2, EMP3, MTND4P16,
AC137834.2, MTND4P9, NIN, ENSG00000271180, ENSG00000250488, ENSG00000264699, ENSG00000256346, TCF4, LINC02932, ANAPC2, CARD8, ENPEP, ARL4D, YJU2B, ENSG00000251279, ARHGAP17, AL158151.3, TALDO1, AC092941.2, CENPT, KCTD6, PIK3CD-AS2, ZNF569, NCOA7, FLOT1,
AP1S3, NEFL, ENSG00000233203, U2SURP, ENSG00000282327, CSDE1, PTPRZ1, KPNB1, WDR75, COL6A5, KLHDC9, MIMS1, BAZ1B, RNA5SP448, ARL6IP6, ATP5MFP1, ENSG00000279093, AL391645.1, AC093297.2, ENSG00000276185, CCNF, RN7SL156P, ZNF239, RBM27-POU4F3, ENSG00000283563,
ARID3B, IGFBP6, POLR2F, DOHH, SLIRP, CA11, PRELID3BP5, UBE2T, CRHR1, MAP4K1-AS1, ENSG00000257135, ENSG00000262703, AMMECR1L, ZDHHC9, AC079793.1, ITGB7, RAD51C, FMN1, SOCS3-DT, ENSG00000267239, SSBP3-AS1, TRIM32, HAS2, RXRB, AC084365.1,
ENSG00000261071, LOC100421173, RPL34P6, SLC27A2, ARRDC1-AS1, ENSG00000233058, ENSG00000280068, UBE2D4, MIR4288, SORBS1, LINC03100, LETR1, RNA5SP18, KIF23-AS1, ENSG00000263252, PKD2, NRP2, MECR, ANKHD1-EIF4EBP3, AC012485.1, MAPK1IP1L, DBX1, VIRMA, AL138808.1, AC117386.2,
MYO1A, ARGFX, DCP2, RHBDF2, ZNF75A, SFTPD, MAST3, MYBBP1A, CNR1, ENSG00000240524, AKR1C8, TRBV7-3, AC100778.3, ENSG00000174680, RN7SKP126, MCTP1, PPP1CA, NCDN, SOS2, ENSG00000271222, CSKMT, AC008522.1, PRPF40B, ENSG00000259250, LSM5,
GPR162, LNX1, INPP4B, AF001548.1, DENND2C, RAPH1, KDM8, MRPS30, LANCL1, INKA2, AC108727.1, MDN1, SNORD65C, ENSG00000250910, MCMBP, MPZL2, VEGFA, HSD17B6, RGMA, H2BC15, RPS8, ENSG00000280254, HCN1, MIR545, SYT9-AS1,
TGDS, AL139099.1, ENSG00000248161, ENSG00000231441, RPL21P106, EOLA2, AP000793.1, ENSG00000280161, ENSG00000226340, LOC102467226, RPL10P7, LRRN1, LYSMD4, STRN, IMPDH2, TEX2, LRRC23, PLXDC1, INHA, DHRS3, G6PD, ZBTB21, CD276, LINC00667, CFAP99,
ADD3-AS1, NPAS1, H3P42, HSPG2, AC008808.2, AL449423.1, PECAM1, CREB3L2, HSPA1A, ENSG00000266179, ENSG00000233108, TRMT11, ERI3, FYTTD1, AC114271.1, ZNF474-AS1, PIPOX, COMTD1, ENSG00000255835, MMADHC, AC079174.1, LRRIQ3, IL23A, SNHG32, ENSG00000261220,
ZFHX3-AS1, POU2F3, POFUT1, GSN-AS1, EIF4E, TOR3A, OGT, GPHN, PHTF1, PCBP1, CLUL1, TSPAN9, RN7SKP11, CAPNS1, CIMIP5, ENSG00000235489, PSCA, ENSG00000225446, RGS11, ENSG00000280417, LINC01915, TUBG2, AC027801.3, ZBTB42, MBOAT7,
N4BP1, ENSG00000244265, TRIM41, ENSG00000256128, TSPAN8, IGLV3-19, PSMD6, ENSG00000243280, AF213884.3, AC134682.1, RNF34, PRDM6-AS1, MAVS, C17orf100, SYT17, C9orf78, CXXC1P1, FNBP4, ANKRD35, AC025437.4, UBE2J1, GRM8, NCF2, MARCHF7, FTL,
ENSG00000272693, ENSG00000269721, TBC1D9, AL109945.1, CEP97, SCRIB, MAP3K8, EIF5A2, ZNF254, HIP1R, EFCAB10, TNIK, CNGB3, HM13, AC010487.3, JKAMP, ZNF670-ZNF695, AC099508.1, ENSG00000235945, UGT3A2, MSGN1, BDH1, ENSG00000267827, GPC2, GTSE1-DT,
MBNL3, C22orf39, VSIG1, DENND4C, CERS6, PLCL2, MIR4646, GLO1, AC116348.3, ZBTB26, AC068831.6, AL023803.3, ENSG00000280711, AAGAB, SNAP23, IL6, CHAMP1, HHAT, SS18L2, SH2B3, AC018653.3, DAND5, TRAV5, TESC, ENSG00000250256,
AC027644.3, ENSG00000184012, FOXP4-AS1, LRP2, AC026333.4, YWHAE, ITGA6, ENSG00000239293, CPSF2, TEF, MFNG, WFIKKN2, MIR638, RBPJ, XK, ZNF462, FMR1, LITATS1, RNU6-1213P, RAB37, AC083836.1, OR52H2P, MT-TQ, RBBP4, ENSG00000279068,
AC008708.1, ENSG00000272269, RD3, CNOT8, PEX14, ENSG00000225981, LOC124900369, CNGA1, ZNF367, TGFBR3, ULK3, ZNF395, ELP4, ENSG00000276805, ERLEC1, EPS8L2, EMP2, ENSG00000244573, ENSG00000249679, ENSG00000225969, AC105137.2, ADAM19, COL26A1, IFT57, ENSG00000267269,
RNF144A, AC005841.1, H2BC7, NLE1, RANBP10, ENSG00000280022, ETFBKMT, NQO1-DT, AL031674.1, MYRIP, TRAPPC4, USP7-AS1, ORAI3, RLF, NUCKS1, HMGA1, UBE2D2, ZNF875, ENSG00000279227, GLB1L3, ENSG00000279617, RN7SL1, DDX54, CYP19A1, MACROH2A2,
PMPCA, MCEE, TEDC2-AS1, LINC02691, DDX47, SYTL1, ENSG00000225216, TJAP1, ENSG00000253618, G6PC3, CFAP20, MYBPHL, LOC124900516, ZBTB7B, ZNF772, DHRS7B, GPR85, DMAC2L, CTU2, ENSG00000227163, RNU6-1270P, AL022067.1, RN7SL219P, ENSG00000260910, FAAH,
COX11, PVT1, ENSG00000229155, WDFY3-AS2, CNOT3, DUSP12, SLC38A6, ANKHD1, PSAT1, ZNF475, ENSG00000234678, STYK1, PVALB, LINC00434, B3GLCT, MRPL27, VCAN, IMPA1, SRSF1, HMBS, TRBD1, DNAJC10, GUSBP5, PARL, CDK18,
GRM2, TTC19, NFATC3, PNPO, ACO2, ENSG00000248821, PTPRVP, MFAP3, RPL14, C6orf52, ZNF644, DIAPH1, CORIN-AS1, ENSG00000264689, ENSG00000273025, AC010729.2, INPP5K, RTCA, CHMP1B, TXLNA, PPP1R3B, ENSG00000253507, LRRC42, AC090993.1, PAGR1,
ENSG00000229204, TDH, ENSG00000230832, RBX1, ENSG00000280406, RNU4-87P, RBPMS, PREB, AC000120.1, MEG3, FZD2, MICAL1, ENSG00000215049, CCDC51, MRPL41, USF2, LMNA, CEP128, NFE2L2, WWC2-AS2, APOE, LINC00911, ELF1, SEPTIN7, GLMN,
LYSMD3, MIR3149, CBLN3, VASP, PLPPR1, AZIN2, AC007687.1, EDEM3, ENSG00000224944, FNDC5, TCF7L2, AC087239.1, INSIG1-DT, PCNA, AC073842.1, AC108025.1, TFCP2, SVIP, LINC02572, ZNF319, CRX, ENSG00000228799, DICER1-AS1, BRI3, ENSG00000268266,
DYNC1H1, TIAM1, ASAP3, ZNF326, NCBP3, KDM4C, CPLX3, WAPL, ERI1, ENSG00000260992, CAMKV, PRRT1, ZNF532, ENSG00000261226, BBS2, EMX2OS, SNHG15, FAN1, PITX2, SMIM29, ENSG00000234274, MTERF1, UBA3, FKBP11, KIF21A,
TSPAN7, PEX5, MBNL2, SPA17, ENSG00000254884, LPCAT2, GPR149, PIK3AP1, AC131159.2, SLC25A3, DFFA, ENSG00000218757, IFT43, SPIN3, RIN1, PFDN4, FAM187A, IFIT5, AL359643.2, SETD5, TXNDC12, GDNF, AKAP19, LINC01012, RNF113A,
NUDT1, FBXO46, MDM2, C9orf72, GDI2, UBR4, FAABTP, ENSG00000276089, LINC00665, FSD1, GSG1, AKAP2, ENSG00000254860, TSC2, FAT3, ITFG1, PICART1, LOC107986837, ZNF33A, ENSG00000232118, KMT5A, MAT2A, ENSG00000232809, ARG2, ENSG00000226522,
NELFE, MGAT4D, HPCAL4, SCYL1, ENSG00000274605, ENSG00000282827, UHMK1, FAM204A, PPP1R1B, MON2-AS1, ERICH6, LRRC8D, FASTK, RBM20, ENSG00000224431, CARD19, ENTPD6, AP003385.3, MIR1587, ENSG00000237027, RN7SKP242, CPSF3, NAPA, GASK1B-AS1, GLUD1P3,
ZFP64, ENSG00000259786, CPEB2, ATP6V1FP2, VPS9D1-AS1, ING4, TOR1AIP2, LOC124904721, ENSG00000227910, AC066595.1, DAG1, AL121761.1, BRD9P1, DPH6, ENSG00000272282, AC006058.3, CPB1, MINDY2, SPATA2L, RPLP0P3, DPM1, ENSG00000205794, ZNF491, ENSG00000234142, ENSG00000256155,
LINC01431, LTN1, SNORD36C, POLR1A, HYKK, AC005540.1, NLGN1, ZNF549, PLA2G5, INSR, SRA1, TRIM2, DNAJC14, NOMO1, ZNF503-AS1, POMGNT1, FBXO28, CSAD, SRP14, PPP4R1, MORN1, ENSG00000255236, MED12L, ZNF835, AL049780.2,
ZFP3, HSD17B7, ZNF146, SLC15A2, ENSG00000228404, RDH10-AS1, ENSG00000279341, ACIN1, RPN1, RFX5-AS1, IARS1, ENSG00000234604, TMEM267, ROMO1, MED28P6, AC079766.1, AC018814.1, FAM162B, ZNF891, PHLDA1, REEP5, CHCHD6, KMT5B, ACAD10, BNC2-AS1,
UNC5A, IGHV3-66, UQCRBP2, ZBTB33, ENSG00000269961, ENSG00000279827, RAG1, NDST2, DOLK, ENSG00000182621, MXD3, BCL2L2, TRBV13, CYLD-AS2, AL360175.1, ENSG00000179997, MTND5P28, GLIDR, SLC18B1, ENSG00000229922, ENSG00000114374, AC008622.2, RPS9, AL358933.1, MIR3188,
KATNIP, PNO1, PSMC2, ENSG00000227747, ENSG00000249019, ENSG00000272822, RAP1B, TMEM161A, LINC02028, AC025752.1, SNORD12C, UQCRC1, AC091493.1, S100A13, MPZ, HTR3A, IL10RB, ZFP90, AL139412.1, RNF115, SNORD33, ENSG00000231707, RN7SKP92, RNF182, CDYL-AS1,
ZNF273, AP000547.3, ORC3, FBF1, SEC63P1, ECD, MAP3K2-DT, RGS5, ENSG00000279692, SNX25P1, LINC02722, AL136501.1, LLPH, KCNN3, APOA1, GPC5, ENSG00000231747, ZNF7, EML2, MIR4453HG, AGR2, MAN1B1, PUS7, AC007601.2, ENSG00000273677,
WRN, CHKB-CPT1B, GLB1L, ENSG00000259826, C9, GAS6, RPS4XP16, IFRD1, TRAJ56, GTF2H4, MRPL53, ENSG00000182057, FAM178B, HMMR, GIGYF1, AGGF1, ENSG00000258998, ENSG00000232334, WDR17, MSMP, UBE2F-SCLY, MAPK8, NXF1, CNNM3, PTP4A3,
ENSG00000279953, NAMPT, ENSG00000269026, ENSG00000180385, ZNF331, FHOD1, CERCAM, CNKSR3, AC107308.1, TMEM109-DT, ATF5, SPHK2, ENSG00000186301, SAXO5, CERKL, LCP1, UGT2A1, GOLGA1, KIF5B, TRAJ21, ATXN7L1, RBM12B-AS1, ENSG00000259273, LINC02044, INO80C,
MIR548Z, TRD-AS1, TNFRSF9, MS4A15, AC025754.1, RPRML, EPHA7, DPH5-DT, DDIT4L, Metazoa_SRP, AC093766.1, DPY19L3-DT, CRISPLD1, ZNF594-DT, SFRP2, PTMS, NDUFV1-DT, GOLT1B, TMC5, ELOVL6, USP27X-DT, MCU, CASP2, GABRA2, FGF2,
PCDH10, KDSR, SNORD99, AC108472.1, ILF2, ABRAXAS1, KLHL26, MRPS6, TMEM242, GYG1, MAD2L2, SPECC1L-ADORA2A, RNA5SP119, ZC3H10, AC010761.6, ENSG00000225156, USP25, ATXN3, DLX3, SOX10, PVALEF, LOC124904880, SLC60A1, MIR513A2, ENSG00000270861,
ATF6B, AC026782.2, TNKS2, AC027307.1, SNORD104, API5, AL359878.1, MPDZ, POLR3D, OR1N1, AC012613.2, AL354977.2, SLC25A18, AC032019.1, TRIAP1, CFAP74, TSC22D1-AS1, AIPL1, LINC00471, ENSG00000248127, HARBI1, PPP2R5A, LINC03015, CCN2, PPP3CA,
ENSG00000279992, CBX8, ENSG00000258477, AP001486.2, MIR4259, ADPRS, POLI, PLIN2, BRPF1, SFXN5, ALDOC, ADAMTS15, MRGPRG-AS1, SEC22B, SAMD8, UFD1-AS1, DSG1-AS1, ENSG00000270299, SNORD51, GPR108, RNA5SP108, ENSG00000203709, GPRC5C, VPS72, TBC1D2,
EEF1A1, ENSG00000241547, PSMG4, AL445430.2, ENO1, ZBED3-AS1, ENSG00000256176, DOCK10, PCAT7, GALNT7-DT, INTS3, HACD3, WASF1, OSCAR, ENTPD4, CP, ZBTB1, PDXDC1, PDYN-AS1, ENSG00000270672, MIR587, SYNE1, GRIA4, ENSG00000259925, MARK1,
GSTO2, KRT17, LCMT1-AS2, AC091167.5, ENSG00000206417, ENSG00000241067, MCM8, MTND4P26, ENSG00000174912, ELAC1, BCL2L13, CNIH4, ENSG00000269107, PANK2, PITX1, NKTR, TANK, LRBA, EFCAB5, BIK, ENSG00000230300, AC022511.1, C3, CACNG2, DOCK8,
FAM110A, ENSG00000261002, AC133961.1, ARRDC3, PPM1K-DT, INSL4, CACNA1A, ENSG00000233639, RN7SL141P, TMEM65, ENSG00000264772, ENSG00000236035, DIO2, AL078645.1, AC018521.2, NUP188, POLG2, CCDC150, SHMT1, ENSG00000144455, MIR6068, TDRD12, LOC105369885, SNRPFP3, RAP2C
